TG(18:0/18:2(9Z,12Z)/20:5(5Z,8Z,11Z,14Z,17Z))
Homo sapiens, Harmonizome dataset HMDB Metabolites of Enzymes

Link: http://www.hmdb.ca/metabolites/HMDB45096
Set type: metabolite
Association: protein-metabolite associations by manual literature curation
Measurement: association by literature curation

Genes (34):
- MGLL (monoglyceride lipase)
- LIPG (lipase G, endothelial type)
- PLB1 (phospholipase B1)
- CES1 (carboxylesterase 1)
- PNPLA4 (patatin like domain 4, phospholipase and triacylglycerol lipase)
- APOA4 (apolipoprotein A4)
- MOGAT1 (monoacylglycerol O-acyltransferase 1)
- APOE (apolipoprotein E)
- MTTP (microsomal triglyceride transfer protein)
- APOB (apolipoprotein B)
- DGAT1 (diacylglycerol O-acyltransferase 1)
- P4HB (prolyl 4-hydroxylase subunit beta)
- CD36 (CD36 molecule (CD36 blood group))
- APOA5 (apolipoprotein A5)
- APOC3 (apolipoprotein C3)
- CPT1A (carnitine palmitoyltransferase 1A)
- LIPA (lipase A, lysosomal acid type)
- LIPF (lipase F, gastric type)
- PNLIPRP1 (pancreatic lipase related protein 1)
- CETP (cholesteryl ester transfer protein)
- PNLIP (pancreatic lipase)
- MOGAT3 (monoacylglycerol O-acyltransferase 3)
- SLC27A1 (solute carrier family 27 member 1)
- APOA1 (apolipoprotein A1)
- CPT2 (carnitine palmitoyltransferase 2)
- PNLIPRP2 (pancreatic lipase related protein 2 (gene/pseudogene))
- LIPE (lipase E, hormone sensitive type)
- DGAT2 (diacylglycerol O-acyltransferase 2)
- MOGAT2 (monoacylglycerol O-acyltransferase 2)
- LIPC (lipase C, hepatic type)
- LPL (lipoprotein lipase)
- CPT1B (carnitine palmitoyltransferase 1B)
- PNPLA3 (patatin like domain 3, 1-acylglycerol-3-phosphate O-acyltransferase)
- CEL (carboxyl ester lipase)
